ZSCAN20 (zinc finger and SCAN domain containing 20)
Homo sapiens, ChEA3 tissue library, osteoblast

Content: genes co-expressed with the factor in samples of this tissue

Co-expressed genes (300):
NBAS, BIRC6, HAPSTR1, DENND4C, ZBED6, ATL3, VCPIP1, BRWD1, KDM5A, CEP350, SLC39A9, ZNF407, SLC4A7, GDAP2, ARFGEF1, ZNF221, REST, DMXL1, GCSAML, RLIM, ZNF148, SLC30A7, HERC1, AC000367.1, UHRF2P1,
TRPS1, ANKRD36C, PIAS2, ANKRD36, BLID, DMXL2, MLH3, KIAA0825, RPS20P20, UBR5, CSNK1A1, KMT2C, ZNF780B, ZBTB41, SATB2, FBXL4, ACOX1, CHD9, CCDC7, RP11-124L9.1, SNX13, DNAJC13, ZNF772, MGA, RIMKLBP2,
ZNF292, ZNF805, PSMD10P1, RC3H1, TTC34, RLF, VPS13D, ERCC6L2, SPATA31G1, RO60, USP34, DENND1B, HECTD1, TCP11L2, PCDHGB9P, ATG2B, SMG1P3, AC016549.1, RALGAPA1P1, CLDN20, SHOC1, BLTP1, RP11-484L7.2, TOGARAM1, INO80D,
RP11-454F8.2, ZNF490, MYO9A, USP9X, KDM4C, ZNF808, LRIG2, PTEN, CEP85L, RP11-453N18.1, APOBEC4, SETX, HLA-DPB2, ZNF484, CATSPERT, HEATR5B, MARK2P8, RNF169, TECRL, RGPD8, AC092881.1, ATM, VPS13C, FAM151B, OR7E13P,
RPL36AP48, TRIM17, FRS2, RP11-81B10.2, PPP3CA, INSR, RPL18P10, RP4-728D4.3, DUTP7, LNPEP, GPR22, RP11-792A8.3, RP11-274B21.1, DPYSL2, TAS2R30, RICTOR, RP11-5N19.3, LRBA, VNN3P, DDHD1, HSPD1P11, HIPK3, PDSS1P1, KLHL11, RP11-393I2.2,
RTL1, ZBTB20, TNRC6B, PRR13P1, DDX18P1, ALMS1, MIB1, ANKRD36B, SMG1P1, CACUL1, BLTP3B, OR7E2P, CCDC171, HMBOX1, ACAP2, ZNF652, ARHGAP12, SPG11, ZYG11B, DYNC2H1, RPS16P5, INTS6, TIGD1, TBCAP2, CTB-20D2.1,
OSBPL8, PRDX2P3, CHCHD4P5, AP004289.2, NEK10, VPS50, SKIC3, TTC3, TMX2P1, FOXP1, KCNJ13, KRT18P57, SHPRH, TULP4, SENP5, DSEL, WDR7, SNRPGP18, SNX2P2, AC004945.1, SBNO1, AKAP9, KANSL1L, ZNF460, RP11-317B17.4,
BTBD9, CTD-2375G15.1, ANGPTL3, AP000769.1, RP11-274J7.3, RP11-176H8.1, RP11-211A18.1, YBX1P3, ANKRD44, OMG, TMEM14EP, GPATCH2, FAM204CP, CLEC4E, HSBP1P1, CTD-2008O4.1, RP11-3K24.3, RP11-420B22.2, RP11-277I20.2, DSE, LRRC37A15P, H4C4, RP4-777G9.1, RP11-174F8.1, HLA-Z,
PTPN14, TOR1AIP2, DYNAP, RP11-410C4.2, ELOBP4, NFU1P2, TRAPPC2P2, RAB37, DNM1P47, TENM4, STT3B, DST, ILF2P1, UBR2, ZNF442, AC004076.9, ZNF573, RPS3AP42, AP000857.2, YEATS2, FBXW7, TNKS, RANBP2, BTBD18, TAS2R9,
OR3D1P, RPS26P5, AC083875.2, RREB1, SLC25A47P1, CRYBG3, AC005086.3, IL7, MTRNR2L10, RSU1P3, RP11-329J18.4, RP11-157K17.5, COP1, RP11-631M6.3, RP11-674I16.1, ATP8A2P2, ZNF717, STXBP5, RP1-168P16.3, KCND2, ZXDA, ASAH2B, RP11-170N16.2, H2AC21, RP11-428G5.7,
ZNF836, CSPG4P11, SUMO2P14, DENND4A, ANKIB1, MAPK9, AL358113.1, GJA1P1, TATDN1P1, SRMP2, FRRS1, RP11-21M7.2, STON2, RP11-272L13.4, ZSCAN23, SCYL3, AC093084.1, RP11-795J1.2, LIFR, H2AC4, RIMBP3C, GAN, CHMP1B2P, RP1-37M3.8, B3GAT1,
RAP2A, ZNF845, ASCC3, TBL1XR1, TRPM7, EIF4E2P1, POU5F2, IFT70A, RP11-307N16.6, BMS1P22, AC069063.2, ZNF782, RP11-201O14.1, ADAM20, GGNBP1, BNIP3P42, RP11-666A8.11, RP11-673D15.7, RP1-261D10.1, ASH1L, RP11-1029M24.4, MED13, WDFY3, H4C5, ADGB
